# RAB6B

Organism: Homo sapiens
Source: Enrichr library BioPlex 2017
Set type: proteins that physically interact with the named protein or belong to its complex
Resource: http://bioplex.hms.harvard.edu/

Genes (29):
- ACOX1 (acyl-CoA oxidase 1)
- CCDC117 (coiled-coil domain containing 117)
- CHM (CHM Rab escort protein)
- CHML (CHM like Rab escort protein)
- CNGA3 (cyclic nucleotide gated channel subunit alpha 3)
- CUL9 (cullin 9)
- DNAAF2 (dynein axonemal assembly factor 2)
- GDI1 (GDP dissociation inhibitor 1)
- GDI2 (GDP dissociation inhibitor 2)
- HAX1 (HCLS1 associated protein X-1)
- LYPD1 (LY6/PLAUR domain containing 1)
- MAVS (mitochondrial antiviral signaling protein)
- MTMR1 (myotubularin related protein 1)
- NUFIP1 (nuclear FMR1 interacting protein 1)
- OCRL (OCRL inositol polyphosphate-5-phosphatase)
- PCDHAC2 (protocadherin alpha subfamily C, 2)
- RAB41 (RAB41, member RAS oncogene family)
- RAB6A (RAB6A, member RAS oncogene family)
- RAB6C (RAB6C, member RAS oncogene family)
- RABGGTA (Rab geranylgeranyltransferase subunit alpha)
- RABGGTB (Rab geranylgeranyltransferase subunit beta)
- RNF20 (ring finger protein 20)
- SBF1 (SET binding factor 1)
- SCCPDH (saccharopine dehydrogenase (putative))
- TARBP1 (tRNA guanosine 2 -O-methyltransferase TARBP1)
- TGFBR2 (transforming growth factor beta receptor 2)
- TPCN2 (two pore segment channel 2)
- USP32 (ubiquitin specific peptidase 32)
- VASH1 (vasohibin 1)
